Organism: Mus musculus
Source: miEAA, GO Annotations indirect mature

microRNAs (12):
- mmu-miR-425-5p
- mmu-miR-27a-3p
- mmu-miR-23a-3p
- mmu-miR-155-5p
- mmu-miR-3065-5p
- mmu-miR-30e-5p
- mmu-miR-21a-5p
- mmu-miR-5135
- mmu-miR-139-5p
- mmu-miR-124-3p
- mmu-miR-665-3p
- mmu-miR-3082-5p

microRNA set: response to dsRNA (GO:0043331)
